Organism: Bos taurus
Source: Gene Ontology annotations
Aspect: molecular function
Evidence codes: IEA electronic annotation

Genes annotated directly (2):
- OSBPL5 (oxysterol binding protein like 5): enables, IEA
- PRELID3B (PRELI domain containing 3B): enables, IEA

Further genes annotated to more specific terms (1):
OSBPL10

GO term: phosphatidylserine transfer activity
Removes phosphatidylserine from the outer leaflet of a donor membrane, transports it through the aqueous phase while protected in a hydrophobic pocket, and brings it to the outer leaflet of an acceptor membrane.
Identifier: GO:0140343
Parent terms: is a phospholipid transfer activity
Child terms with annotated genes: phosphatidylserine-phosphatidylinositol-4-phosphate exchange activity (2)
